Organism: Bos taurus
Source: Gene Ontology annotations
Aspect: biological process
Evidence codes: IBA biological aspect of ancestor; IEA electronic annotation; ISS sequence or structural similarity; TAS traceable author statement

Genes annotated directly (11):
- CHGA (chromogranin A): involved in, TAS PMID:10753865
- CNMD (chondromodulin): involved in, IEA; IBA
- ECSCR (endothelial cell surface expressed chemotaxis and apoptosis regulator): involved in, IBA
- HRG (histidine rich glycoprotein): involved in, IEA; ISS
- ISM1 (isthmin 1): involved in, IBA
- KRIT1 (KRIT1 ankyrin repeat containing): involved in, IEA; ISS; IBA
- PTPRM (protein tyrosine phosphatase receptor type M): involved in, ISS; IEA
- SARS1 (seryl-tRNA synthetase 1): involved in, ISS; IEA
- SERPINF1 (serpin family F member 1): involved in, IEA; IBA
- THBS1 (thrombospondin 1): involved in, IBA; IEA
- THBS2 (thrombospondin 2): involved in, IBA; IEA

Genes annotated directly: involved in, IEA (31):
- COL4A3 (collagen type IV alpha 3 chain)
- MINAR1 (membrane integral NOTCH2 associated receptor 1)
- COL4A2 (collagen type IV alpha 2 chain)
- SPRY2 (sprouty RTK signaling antagonist 2)
- FOXJ2 (forkhead box J2)
- FOXC1 (forkhead box C1)
- CXCL10 (C-X-C motif chemokine ligand 10)
- ALOX5 (arachidonate 5-lipoxygenase)
- A0AAA9S7Y7
- FYN (FYN proto-oncogene, Src family tyrosine kinase)
- ROCK2 (Rho associated coiled-coil containing protein kinase 2)
- RELA (RELA proto-oncogene, NF-kB subunit)
- APOH (apolipoprotein H)
- ATF2 (activating transcription factor 2)
- DAB2IP (DAB2 interacting protein)
- ADGRB3 (adhesion G protein-coupled receptor B3)
- PML (PML nuclear body scaffold)
- EMILIN1 (elastin microfibril interfacer 1)
- ANGPT4 (angiopoietin 4)
- SPRED1 (sprouty related EVH1 domain containing 1)
- ADGRB2 (adhesion G protein-coupled receptor B2)
- SEMA3E (semaphorin 3E)
- KLF4 (KLF transcription factor 4)
- ATP2B4 (ATPase plasma membrane Ca2+ transporting 4)
- SEMA4A (semaphorin 4A)
- ADGRB1 (adhesion G protein-coupled receptor B1)
- PDE3B (phosphodiesterase 3B)
- VASH1 (vasohibin 1)
- STAB1 (stabilin 1)
- PGK1 (phosphoglycerate kinase 1)
- EFNA3 (ephrin A3)

Genes annotated directly: involved in, ISS (5):
- SULF1 (sulfatase 1)
- NAXE (NAD(P)HX epimerase)
- SYNJ2BP (synaptojanin 2 binding protein)
- TEK (TEK receptor tyrosine kinase)
- PF4 (platelet factor 4)

Further genes annotated to more specific terms (6):
ZNF354C, SERPINE1, CREB3L1, PIK3CB, E2F2, KLF2

GO term: negative regulation of angiogenesis
Any process that stops, prevents, or reduces the frequency, rate or extent of angiogenesis.
Identifier: GO:0016525
Synonyms: down regulation of angiogenesis; down-regulation of angiogenesis; downregulation of angiogenesis
Parent terms: is a regulation of angiogenesis; is a negative regulation of blood vessel morphogenesis
Regulates: negatively regulates angiogenesis
Child terms with annotated genes: negative regulation of vascular wound healing (2); negative regulation of sprouting angiogenesis (8)
